PSMD3
Homo sapiens, miEAA, NPInter mature

microRNAs (79):
hsa-miR-601, hsa-miR-100-3p, hsa-miR-30a-3p, hsa-miR-298, hsa-miR-607, hsa-miR-4267, hsa-miR-766-3p, hsa-miR-187-3p, hsa-miR-3191-3p, hsa-miR-224-3p, hsa-miR-625-3p, hsa-miR-4286, hsa-miR-147a, hsa-miR-103b, hsa-miR-1287-5p, hsa-miR-376a-3p, hsa-miR-378a-5p, hsa-miR-129-2-3p, hsa-miR-1909-3p, hsa-miR-554, hsa-miR-1470, hsa-miR-184, hsa-miR-532-3p, hsa-miR-1291, hsa-miR-940,
hsa-miR-658, hsa-miR-92b-3p, hsa-miR-363-3p, hsa-miR-2355-5p, hsa-miR-4283, hsa-miR-769-3p, hsa-miR-1260a, hsa-miR-1231, hsa-miR-873-5p, hsa-miR-624-3p, hsa-miR-1296-5p, hsa-miR-206, hsa-miR-326, hsa-miR-432-3p, hsa-miR-188-3p, hsa-miR-4329, hsa-miR-877-3p, hsa-miR-138-2-3p, hsa-miR-135b-3p, hsa-miR-802, hsa-miR-376b-3p, hsa-miR-1538, hsa-miR-330-3p, hsa-miR-641, hsa-miR-361-3p,
hsa-miR-2115-3p, hsa-miR-146b-3p, hsa-miR-3168, hsa-miR-150-3p, hsa-miR-4314, hsa-miR-34a-3p, hsa-miR-381-3p, hsa-miR-574-3p, hsa-miR-3153, hsa-miR-508-3p, hsa-miR-1914-3p, hsa-miR-30b-3p, hsa-miR-328-3p, hsa-miR-1-3p, hsa-miR-633, hsa-miR-1236-3p, hsa-miR-1207-3p, hsa-miR-1976, hsa-miR-3190-5p, hsa-miR-4326, hsa-miR-4277, hsa-miR-300, hsa-miR-760, hsa-miR-505-3p, hsa-miR-129-1-3p,
hsa-miR-135a-5p, hsa-miR-186-3p, hsa-miR-1268a, hsa-miR-370-3p
